Organism: Homo sapiens
Source: DIANA-TarBase v9

Targets supported by HITS-CLIP (13):
- ZNF326 (zinc finger protein 326)
- CRKL (CRK like proto-oncogene, adaptor protein)
- MAPK8 (mitogen-activated protein kinase 8)
- DDX6 (DEAD-box helicase 6)
- H1-0 (H1.0 linker histone)
- BRD10 (bromodomain containing 10)
- ARL8A (ARF like GTPase 8A)
- MTSS1 (MTSS I-BAR domain containing 1)
- GAB1 (GRB2 associated binding protein 1)
- LDB2 (LIM domain binding 2)
- CHD7 (chromodomain helicase DNA binding protein 7)
- SLC35A5 (solute carrier family 35 member A5)
- SGIP1 (SH3GL interacting endocytic adaptor 1)

microRNA: hsa-miR-1288-3p
